Organism: Homo sapiens
Source: Comparative Toxicogenomics Database

Marker or mechanism genes (7):
- HTR7 (5-hydroxytryptamine receptor 7): PMID 21859099
- CHRNA4 (cholinergic receptor nicotinic alpha 4 subunit): PMID 16339034
- SLC6A3 (solute carrier family 6 member 3): PMID 24403155
- POMC (proopiomelanocortin): PMID 18464280
- BHLHE41 (basic helix-loop-helix family member e41): OMIM 612975
- CHRNB2 (cholinergic receptor nicotinic beta 2 subunit): PMID 12228730
- IL1B (interleukin 1 beta): PMID 17520785

Disease: Sleep Wake Disorders
Identifier: MESH:D012893
